Term: synovial tissue
Species: Homo sapiens
Database: TISSUES (Jensen lab), knowledge channel; confidence from 1 to 5
Description: Synovial tissue can be found in tendons (tissues that connect muscle to bone), bursae (fluid-filled, cushioning sacs found in spaces between tendons, ligaments, and bones), and the cavity (hollow enclosed area) that separates the bones of a freely movable joint, such as the knee or elbow.
Identifier: BTO:0001338
Parent terms: is a connective tissue
Child terms with annotated genes: synovium (182)
Aspect: BrendaTissueOBO

Genes annotated directly: confidence 4, UniProtKB-RC (182):
ADAMTS4, ADGRE5, AKT1S1, ALDH2, AMPD3, ANP32A, ANTXR2, AOAH, APOBEC3G, ARID4B, ARRDC2, ATP5MJ, B7Z8C9_HUMAN, BANK1, BEST1, BMP2K, BTN3A1, BZW1, CARD9, CCN4, CCND3, CCR3, CD28, CD74, CDK5RAP3,
CELF2, CENPL, CERT1, CHMP3, CHMP6, CISD2, CLCN7, CNBP, CR2, CRLF3, CRTAC1, CSF2RA, CST3, CTSS, CXCL16, CYBRD1, DCAF8, DDOST, DDX49, DIP2B, DMGDH, DOCK11, DPP7, DTNB, ECM1,
EED, EFEMP1, EFEMP2, EI24, EIF3C, EIF3M, ENTPD1, FAAP20, FBXO44, FCGR3A, FCRLB, FGGY, FKBP11, FKBP7, FNTA, FSTL1, GALNT5, GPR132, HDHD2, HINFP, HNRNPL, HOMER1, HOXC6, HOXC9, HTATIP2,
HYAL2, ICA1, IDH3B, IFIT1, IKZF5, IL6ST, ITGB2, KDELR3, KYNU, LAG3, MALL, MAP7D3, MARCO, MBTD1, MCFD2, MEDAG, MEI1, MESD, MLLT3, MMP1, MMP13, MMP3, MON1A, MRPL20, MTFMT,
NACA, NACA2, NBL1, NBN, NCK1, NFYC, NMNAT1, NR2C2AP, OLR1, P4HB, PANK3, PAPLN, PATL1, PCBP2, PCOLCE2, PDHX, PEX6, PIK3AP1, PKN1, PLEKHA7, PNOC, POLR1F, PPP1CA, PPP1CB, PPP1R8,
PRDM8, PRG4, PRSS36, PTGS2, PTPRC, PUM3, RAB1B, RAD52, RDH11, RGS12, RHBDF2, RIPK2, RMC1, RNF114, RNF166, RPS20, RPS6KA4, S100A4, SCAMP5, SDIM1, SELENBP1, SERPINA1, SHC1, SLAMF7, SLC12A9,
SLC66A3, SMPDL3A, SPECC1L, SPG21, SPPL2A, SS18L1, STAT5A, SYNE3, TBC1D10A, TCTN2, TENT5A, THBS4, TIMD4, TM6SF1, TREM1, TRIM62, UBXN11, UNC13D, USB1, VIT, VNN2, VOPP1, VPS37A, VTA1, WDR81,
YIPF1, ZFYVE19, ZNF185, ZNF225, ZNF385B, ZNF770, ZNF773
